# lumenal side of endoplasmic reticulum membrane

Organism: Sus scrofa
Source: Gene Ontology annotations
Aspect: cellular component
Evidence codes: IBA biological aspect of ancestor; IEA electronic annotation

The leaflet of the endoplasmic reticulum membrane that faces the lumen, including any protein embedded in, attached to, or peripherally associated with it.

Genes annotated directly (1):
- SPPL2B (signal peptide peptidase like 2B): is active in, IBA

Genes annotated directly: is active in, IBA | located in, IEA (4):
HM13 SPPL2A SPPL2C SPPL3

Genes annotated directly: located in, IEA (9):
SLA-2, SLA-3, SLA-7, LOC100626428, SLA-1, LOC100513601, SLA-6, K7GLN3, SLA-8

Identifier: GO:0098553
Parent terms: is a lumenal side of membrane; part of endoplasmic reticulum membrane
